Disease: Focal Nodular Hyperplasia
Species: Homo sapiens
Database: DisGeNET, all sources
UMLS: C0333980
Class: Disease or Syndrome

Score below 0.1, mostly text-mined (21):
- CTNNB1 (catenin beta 1)
- HNF1A (HNF1 homeobox A)
- AFP (alpha fetoprotein)
- ALB (albumin)
- ANGPT1 (angiopoietin 1)
- ANGPT2 (angiopoietin 2)
- CCND2 (cyclin D2)
- FHIT (fragile histidine triad diadenosine triphosphatase)
- GLUL (glutamate-ammonia ligase)
- GPT (glutamic--pyruvic transaminase)
- KRT7 (keratin 7)
- KRT19 (keratin 19)
- NPM1 (nucleophosmin 1)
- NRCAM (neuronal cell adhesion molecule)
- NTS (neurotensin)
- SLC10A1 (solute carrier family 10 member 1)
- SPINK1 (serine peptidase inhibitor Kazal type 1)
- SOCS1 (suppressor of cytokine signaling 1)
- FTCD (formimidoyltransferase cyclodeaminase)
- UGT1A9 (UDP glucuronosyltransferase family 1 member A9)
- HCA1 (Hypercalciuria, absorptive, 1)
